Organism: Homo sapiens
Source: Enrichr library Orphanet Augmented 2021
Set type: genes associated with a disease
Resource: http://www.orphadata.org/

Genes (104):
GEN1, SMC3, TAF2, KIF14, ZGRF1, DHX9, ESCO2, KNL1, MCM6, LMNB1, FANCI, ORC1, RFC3, BRCA1, ZWILCH, DHX15, TMPO, ATAD5, PLK4, TRA2B, BARD1, DNA2, WDHD1, SMC2, DEK,
DDIAS, TFAM, CKAP2, CIP2A, RAD18, NAA15, FANCB, CENPK, BLM, SENP1, ATAD2, NEMP1, MIS18BP1, CENPU, RFWD3, SGO2, NUP107, EZH2, CEP152, TTF2, FBXO5, TIPIN, NUP155, KIF20B, DDX46,
WDR76, KIF11, NCAPG, PHF6, MCM8, TOPBP1, RAD51AP1, NCAPG2, U2SURP, STIL, SRSF10, BRIP1, SMC4, XPO1, PRPF40A, FIGNL1, CDC7, FIRRM, KNTC1, KIF18A, MCM10, EED, NUP153, SUZ12, NSD1,
VRK1, SGO1, NUP160, FANCM, USP1, ARHGAP11A, MASTL, POLA1, DDX21, DBF4, NUSAP1, PARPBP, TGS1, NOL11, POLQ, BORA, RBL1, MTBP, BRCA2, ERCC6L, FANCD2, HAUS6, NDC80, CLSPN, HELLS,
CENPE, PRIM1, SASS6, KIF15

Set: Weaver syndrome ORPHA:3447
